microRNA set: mir-1252
Species: Homo sapiens
Database: miEAA, miRBase Family precursor

microRNAs (1):
- hsa-mir-1252
